Structure: antennal lobe tract
Species: Drosophila melanogaster
Database: Alliance of Genome Resources curated wild-type expression
Description: A tract connecting the antennal lobe to various neuropils of the protocerebrum.
Identifier: FBbt:00001635
Synonyms: ACT; ALT; antenno-cerebral tract; antennocerebral tract; antennoglomerular tract; antennoprotocerebral tract
Parent terms: is a fascicle
Child terms with annotated genes: embryonic/larval antennal lobe tract (1); adult antennal lobe tract (7)

Genes expressed here (1):
- esg (escargot): (adult stage, in situ reporter) PMID:17299758

Further genes annotated to more specific terms (8):
- ChAT (Choline acetyltransferase)
- dlg1 (discs large 1)
- Eaat2 (Excitatory amino acid transporter 2)
- lncRNA:sphinx (long non-coding RNA:sphinx)
- Mmp2 (Matrix metalloproteinase 2)
- Myo31DF (Myosin 31DF)
- NaCP60E (Na channel protein 60E)
- per (period)
